Therapeutic Target Database, clinical trial target

Drugs by highest clinical status
Phase 3: Benzylpenicillin (binder)

Function: Cell wall formation. Synthesis of cross-linked peptidoglycan from the lipid intermediates. The enzyme has a penicillin-insensitive transglycosylase N-terminal domain (formation of linear glycan strands) and a penicillin-sensitive transpeptidase C-terminal domain (cross-linking of the peptide subunits).
Synonyms: Penicillin-binding protein 1; PBP1; PBP-1; Bact pon
Gene: Bact mrcA; Bact mrcB; Bact pbpC
Target: Bacterial Penicillin binding protein 1 (Bact pbp)
